Cell type: leaf mesophyll, leaf (part 3 of 4)
Species: Oryza sativa
Database: Plant Cell Marker DataBase
Plant Ontology: PO:0005645
Tissue: leaf

Markers, scrna-seq evidence, continued:
LOC_Os11g02440, LOC_Os02g33420, LOC_Os08g29669, LOC_Os01g05650, LOC_Os09g11510, LOC_Os01g15320, LOC_Os04g51190, LOC_Os08g03360, LOC_Os04g41800, LOC_Os04g55410, LOC_Os01g28790, LOC_Os11g11770, LOC_Os04g58250, LOC_Os08g16480, LOC_Os10g32680, LOC_Os07g32680, LOC_Os02g51414, LOC_Os02g32450, LOC_Os12g44320, LOC_Os03g16030, LOC_Os04g40870, LOC_Os03g63540, LOC_Os04g03920, LOC_Os01g43720, LOC_Os03g52420,
LOC_Os10g40614, LOC_Os12g07650, LOC_Os08g05490, LOC_Os01g29804, LOC_Os05g03480, LOC_Os12g36610, LOC_Os12g18640, LOC_Os09g26420, LOC_Os07g13270, LOC_Os09g31970, LOC_Os06g16390, LOC_Os07g31490, LOC_Os12g04260, LOC_Os03g58620, LOC_Os03g45730, LOC_Os06g10160, LOC_Os03g50280, LOC_Os01g17050, LOC_Os01g52864, LOC_Os08g02370, LOC_Os08g01220, LOC_Os08g15230, LOC_Os09g35030, LOC_Os07g08750, LOC_Os04g57810,
LOC_Os03g63400, LOC_Os06g42700, LOC_Os05g38040, LOC_Os02g14929, LOC_Os10g37180, LOC_Os06g44910, LOC_Os08g25799, LOC_Os10g37210, LOC_Os12g34124, LOC_Os02g18820, LOC_Os11g28600, LOC_Os02g47210, LOC_Os01g40310, LOC_Os10g27230, LOC_Os01g69050, LOC_Os01g49710, LOC_Os04g06520, LOC_Os09g31466, LOC_Os05g32680, LOC_Os05g02220, LOC_Os01g47262, LOC_Os09g30300, LOC_Os07g07410, LOC_Os06g05010, LOC_Os06g48750,
LOC_Os05g02890, LOC_Os04g58720, LOC_Os03g03910, LOC_Os01g11600, LOC_Os04g33030, LOC_Os03g20970, LOC_Os05g03550, LOC_Os05g39580, LOC_Os05g49030, LOC_Os12g05430, LOC_Os02g57150, LOC_Os01g06560, LOC_Os01g63230, LOC_Os06g47220, LOC_Os01g49890, LOC_Os04g56180, LOC_Os08g43370, LOC_Os04g44550, LOC_Os02g19640, LOC_Os05g11010, LOC_Os06g44620, LOC_Os09g20660, LOC_Os10g32970, LOC_Os03g07150, LOC_Os03g02200,
LOC_Os08g34790, LOC_Os02g10780, LOC_Os10g38920, LOC_Os10g34520, LOC_Os02g03740, LOC_Os05g43460, LOC_Os01g45700, LOC_Os11g05700, LOC_Os05g39320, LOC_Os03g17600, LOC_Os02g56940, LOC_Os03g52760, LOC_Os01g57260, LOC_Os05g28730, LOC_Os01g03060, LOC_Os05g40410, LOC_Os01g57040, LOC_Os03g60570, LOC_Os03g43590, LOC_Os08g08220, LOC_Os10g41020, LOC_Os11g04500, LOC_Os09g34250, LOC_Os01g13030, LOC_Os01g11570,
LOC_Os03g32270, LOC_Os02g09980, LOC_Os05g10414, LOC_Os10g13550, LOC_Os05g09704, LOC_Os10g34020, LOC_Os06g38470, LOC_Os03g14540, LOC_Os01g72009, LOC_Os08g44460, LOC_Os05g41760, LOC_Os04g14150, LOC_Os01g27210, LOC_Os01g26120, LOC_Os04g58860, LOC_Os07g13810, LOC_Os12g42910, LOC_Os04g52300, LOC_Os09g04730, LOC_Os05g31620, LOC_Os09g14520, LOC_Os10g35190, LOC_Os12g37870, LOC_Os05g13940, LOC_Os01g40280,
LOC_Os05g15770, LOC_Os08g32870, LOC_Os03g20630, LOC_Os03g56300, LOC_Os03g45779, LOC_Os06g48530, LOC_Os07g49390, LOC_Os03g12630, LOC_Os06g40415, LOC_Os09g30438, LOC_Os02g34650, LOC_Os04g33760, LOC_Os07g45090, LOC_Os03g02960, LOC_Os12g31790, LOC_Os07g03810, LOC_Os07g35540, LOC_Os05g49770, LOC_Os01g68589, LOC_Os04g51454, LOC_Os02g53330, LOC_Os04g53760, LOC_Os05g05110, LOC_Os02g15550, LOC_Os06g10620,
LOC_Os09g31446, LOC_Os10g28120, LOC_Os07g39980, LOC_Os01g64790, LOC_Os11g23080, LOC_Os11g38870, LOC_Os01g33204, LOC_Os04g43440, LOC_Os06g17870, LOC_Os01g63980, LOC_Os04g34170, LOC_Os07g42300, LOC_Os01g05130, LOC_Os10g35060, LOC_Os01g57420, LOC_Os01g50820, LOC_Os03g12670, LOC_Os02g50690, LOC_Os03g40310, LOC_Os05g23530, LOC_Os07g06830, LOC_Os07g45320, LOC_Os04g56670, LOC_Os09g25720, LOC_Os06g48960,
LOC_Os08g18044, LOC_Os11g19130, LOC_Os05g43174, LOC_Os08g34580, LOC_Os04g55230, LOC_Os12g06380, LOC_Os12g07950, LOC_Os07g33898, LOC_Os02g45390, LOC_Os07g38960, LOC_Os01g22490, LOC_Os08g14570, LOC_Os01g63890, LOC_Os04g31340, LOC_Os04g42620, LOC_Os11g35330, LOC_Os08g32980, LOC_Os12g22145, LOC_Os05g49780, LOC_Os08g16050, LOC_Os07g37750, LOC_Os05g05670, LOC_Os11g29400, LOC_Os09g25430, LOC_Os06g39718,
LOC_Os11g06760, LOC_Os08g03640, LOC_Os10g30080, LOC_Os03g62600, LOC_Os01g19800, LOC_Os03g09220, LOC_Os09g25760, LOC_Os12g32630, LOC_Os04g35130, LOC_Os03g24020, LOC_Os03g52720, LOC_Os03g53860, LOC_Os02g50174, LOC_Os03g15080, LOC_Os03g39610, LOC_Os08g01310, LOC_Os02g52770, LOC_Os01g03980, LOC_Os04g46970, LOC_Os01g62190, LOC_Os03g31170, LOC_Os11g35040, LOC_Os02g21040, LOC_Os08g15500, LOC_Os03g37570,
LOC_Os06g09679, LOC_Os09g21210, LOC_Os04g41960, LOC_Os03g02380, LOC_Os05g30500, LOC_Os07g48410, LOC_Os07g07340, LOC_Os09g21710, LOC_Os02g32760, LOC_Os08g36170, LOC_Os04g06590, LOC_Os03g55320, LOC_Os09g10600, LOC_Os02g14770, LOC_Os07g03230, LOC_Os03g50050, LOC_Os03g09100, LOC_Os03g07360, LOC_Os04g37480, LOC_Os07g45310, LOC_Os01g07360, LOC_Os09g23370, LOC_Os09g32080, LOC_Os03g01320, LOC_Os12g01530,
LOC_Os05g44310, LOC_Os02g51000, LOC_Os03g24860, LOC_Os02g52880, LOC_Os05g43360, LOC_Os04g49230, LOC_Os01g54580, LOC_Os06g45184, LOC_Os05g38610, LOC_Os05g28010, LOC_Os11g01154, LOC_Os02g12650, LOC_Os01g65220, LOC_Os02g57010, LOC_Os07g01020, LOC_Os01g16650, LOC_Os04g33440, LOC_Os03g50510, LOC_Os01g10400, LOC_Os04g31010, LOC_Os06g50840, LOC_Os01g42870, LOC_Os12g40190, LOC_Os10g02270, LOC_Os03g53110,
LOC_Os08g44200, LOC_Os10g28050, LOC_Os04g15580, LOC_Os10g41370, LOC_Os12g12580, LOC_Os07g10610, LOC_Os04g54590, LOC_Os05g01560, LOC_Os12g34054, LOC_Os04g46830, LOC_Os02g51730, LOC_Os04g24180, LOC_Os02g46640, LOC_Os03g36540, LOC_Os07g34260, LOC_Os10g01044, LOC_Os02g33070, LOC_Os06g03640, LOC_Os06g51060, LOC_Os06g20200, LOC_Os02g42740, LOC_Os08g08210, LOC_Os03g53750, LOC_Os02g39920, LOC_Os06g30710,
LOC_Os03g36730, LOC_Os10g42940, LOC_Os08g06430, LOC_Os06g10130, LOC_Os06g49780, LOC_Os09g26780, LOC_Os02g04710, LOC_Os01g31680, LOC_Os04g42430, LOC_Os01g15290, LOC_Os03g62430, LOC_Os04g38870, LOC_Os05g20050, LOC_Os09g39560, LOC_Os01g16510, LOC_Os02g56480, LOC_Os08g34750, LOC_Os02g54254, LOC_Os09g35860, LOC_Os03g29190, LOC_Os06g39906, LOC_Os03g52940, LOC_Os11g05570, LOC_Os07g04840, LOC_Os05g47960,
LOC_Os06g13870, LOC_Os02g02290, LOC_Os05g37660, LOC_Os11g35090, LOC_Os06g13820, LOC_Os03g04750, LOC_Os01g32670, LOC_Os03g31026, LOC_Os02g48650, LOC_Os01g38480, LOC_Os03g13870, LOC_Os04g44590, LOC_Os09g32330, LOC_Os02g19820, LOC_Os07g44890, LOC_Os02g16680, LOC_Os06g02260, LOC_Os07g43810, LOC_Os05g03190, LOC_Os02g17520, LOC_Os03g07994, LOC_Os12g21710, LOC_Os06g51420, LOC_Os11g05730, LOC_Os03g29250,
LOC_Os05g49410, LOC_Os08g35600, LOC_Os02g38386, LOC_Os06g20620, LOC_Os09g23280, LOC_Os01g43360, LOC_Os02g06650, LOC_Os08g03870, LOC_Os01g54600, LOC_Os12g30030, LOC_Os12g43670, LOC_Os01g50760, LOC_Os10g42630, LOC_Os12g44060, LOC_Os02g52810, LOC_Os07g40030, LOC_Os05g32140, LOC_Os01g73024, LOC_Os12g36640, LOC_Os12g38360, LOC_Os09g25850, LOC_Os07g39510, LOC_Os04g44800, LOC_Os08g15650, LOC_Os01g08860,
LOC_Os06g03690, LOC_Os11g13980, LOC_Os09g37020, LOC_Os03g50450, LOC_Os03g13200, LOC_Os06g01690, LOC_Os05g33040, LOC_Os09g27860, LOC_Os11g05860, LOC_Os01g37850, LOC_Os12g34010, LOC_Os11g40570, LOC_Os10g01844, LOC_Os02g07060, LOC_Os04g31924, LOC_Os03g59580, LOC_Os03g61600, LOC_Os03g04370, LOC_Os01g53990, LOC_Os03g12390, LOC_Os06g04380, LOC_Os03g27230, LOC_Os11g16320, LOC_Os06g49500, LOC_Os01g58470,
LOC_Os01g09252, LOC_Os06g01680, LOC_Os02g39580, LOC_Os01g25610, LOC_Os02g10700, LOC_Os01g54340, LOC_Os06g04150, LOC_Os04g36750, LOC_Os12g19381, LOC_Os06g22870, LOC_Os10g40410, LOC_Os09g35630, LOC_Os03g55730, LOC_Os01g65780, LOC_Os11g43970, LOC_Os09g32526, LOC_Os11g32780, LOC_Os08g23180, LOC_Os02g56900, LOC_Os11g26790, LOC_Os02g40860, LOC_Os03g15750, LOC_Os02g39530, LOC_Os09g09690, LOC_Os04g45940,
LOC_Os02g39830, LOC_Os07g25002, LOC_Os02g57280, LOC_Os04g41160, LOC_Os04g57930, LOC_Os08g15050, LOC_Os01g12650, LOC_Os09g10000, LOC_Os05g01510, LOC_Os05g51520, LOC_Os01g61620, LOC_Os07g44040, LOC_Os03g06980, LOC_Os01g56400, LOC_Os05g33240, LOC_Os05g30900, LOC_Os02g33450, LOC_Os05g19150, LOC_Os05g04220, LOC_Os04g37490, LOC_Os02g40330, LOC_Os01g01640, LOC_Os01g59600, LOC_Os04g12720, LOC_Os01g07310,
LOC_Os10g37350, LOC_Os07g37580, LOC_Os10g39470, LOC_Os05g49150, LOC_Os09g28480, LOC_Os04g30030, LOC_Os03g58020, LOC_Os05g48290, LOC_Os02g33590, LOC_Os11g03400, LOC_Os06g43900, LOC_Os03g36750, LOC_Os08g04350, LOC_Os04g12744, LOC_Os02g48670, LOC_Os02g46620, LOC_Os03g45170, LOC_Os08g06200, LOC_Os04g41229, LOC_Os11g38959, LOC_Os03g59170, LOC_Os03g51080, LOC_Os12g04240, LOC_Os06g07830, LOC_Os01g63854,
LOC_Os01g55510, LOC_Os05g33940, LOC_Os03g63420, LOC_Os07g38170, LOC_Os02g35490, LOC_Os09g17146, LOC_Os01g59990, LOC_Os07g45439, LOC_Os02g56130, LOC_Os04g33630, LOC_Os03g27590, LOC_Os11g39220, LOC_Os01g04110, LOC_Os05g50700, LOC_Os06g03930, LOC_Os02g56960, LOC_Os04g16866, LOC_Os05g02680, LOC_Os06g44170, LOC_Os06g44060, LOC_Os07g32660, LOC_Os07g28610, LOC_Os01g48500, LOC_Os04g37580, LOC_Os06g32980,
LOC_Os06g49160, LOC_Os07g46170, LOC_Os10g03855, LOC_Os01g23640, LOC_Os08g03290, LOC_Os02g08370, LOC_Os03g57040, LOC_Os01g16930, LOC_Os01g14810, LOC_Os04g38740, LOC_Os06g09900, LOC_Os05g25770, LOC_Os01g48690, LOC_Os04g49570, LOC_Os01g60660, LOC_Os06g04210, LOC_Os02g11720, LOC_Os07g38230, LOC_Os01g39330, LOC_Os01g57840, LOC_Os08g08080, LOC_Os04g42340, LOC_Os01g55240, LOC_Os09g35010, LOC_Os07g07974,
LOC_Os09g34020, LOC_Os03g52690, LOC_Os03g45260, LOC_Os09g24320, LOC_Os08g10480, LOC_Os04g55720, LOC_Os06g39660, LOC_Os03g05710, LOC_Os02g33149, LOC_Os01g05610, LOC_Os05g37970, LOC_Os06g43090, LOC_Os02g41510, LOC_Os10g40420, LOC_Os10g23180, LOC_Os02g40260, LOC_Os08g31560, LOC_Os01g56310, LOC_Os05g13620, LOC_Os07g35870, LOC_Os05g33550, LOC_Os03g57349, LOC_Os11g41130, LOC_Os12g02240, LOC_Os01g08380,
LOC_Os01g16140, LOC_Os01g72370, LOC_Os04g20749, LOC_Os07g10490, LOC_Os07g06950, LOC_Os06g41360, LOC_Os01g06500, LOC_Os02g53410, LOC_Os08g08650, LOC_Os04g42420, LOC_Os08g09320, LOC_Os11g07020, LOC_Os02g50374, LOC_Os03g24580, LOC_Os09g32730, LOC_Os11g37130, LOC_Os01g55020, LOC_Os04g16764, LOC_Os07g46670, LOC_Os06g07760, LOC_Os03g50440, LOC_Os09g27070, LOC_Os03g49990, LOC_Os09g02400, LOC_Os01g15270,
LOC_Os05g06440, LOC_Os05g11780, LOC_Os11g34350, LOC_Os08g10020, LOC_Os04g45510, LOC_Os06g50390, LOC_Os02g48710, LOC_Os02g47440, LOC_Os08g38440, LOC_Os07g41050, LOC_Os05g05830, LOC_Os01g47460, LOC_Os10g13914, LOC_Os08g45080, LOC_Os09g32760, LOC_Os05g45270, LOC_Os01g22230, LOC_Os06g48600, LOC_Os01g66000, LOC_Os06g01370, LOC_Os05g38400, LOC_Os12g37710, LOC_Os05g38140, LOC_Os06g48300, LOC_Os01g09830,
LOC_Os05g37520, LOC_Os03g30830, LOC_Os08g27850, LOC_Os04g37550, LOC_Os04g02900, LOC_Os02g07230, LOC_Os06g36700, LOC_Os01g14440, LOC_Os06g11490, LOC_Os06g07969, LOC_Os03g43430, LOC_Os07g48630, LOC_Os10g38940, LOC_Os01g65370, LOC_Os06g36390, LOC_Os10g37630, LOC_Os03g60360, LOC_Os02g47810, LOC_Os03g16220, LOC_Os09g37230, LOC_Os04g35220, LOC_Os03g63999, LOC_Os05g14310, LOC_Os04g57400, LOC_Os08g29720,
LOC_Os08g16830, LOC_Os03g22010, LOC_Os05g41900, LOC_Os04g47420, LOC_Os01g21160, LOC_Os02g29550, LOC_Os03g47740, LOC_Os04g58880, LOC_Os12g39320, LOC_Os05g01710, LOC_Os04g40630, LOC_Os02g13300, LOC_Os10g41400, LOC_Os11g03550, LOC_Os03g18890, LOC_Os02g21660, LOC_Os09g33800, LOC_Os08g12830, LOC_Os01g09120, LOC_Os03g11220, LOC_Os08g34290, LOC_Os01g42650, LOC_Os06g04699, LOC_Os02g17470, LOC_Os05g42190,
LOC_Os06g40060, LOC_Os02g28334, LOC_Os12g36430, LOC_Os03g17180, LOC_Os02g41590, LOC_Os08g41440, LOC_Os02g07410, LOC_Os09g25810, LOC_Os09g07900, LOC_Os01g56100, LOC_Os02g56750, LOC_Os02g43670, LOC_Os03g05290, LOC_Os09g31478, LOC_Os01g12690, LOC_Os07g43470, LOC_Os02g01340, LOC_Os05g48230, LOC_Os05g02740, LOC_Os03g05310, LOC_Os01g59180, LOC_Os08g04360, LOC_Os08g41780, LOC_Os01g62840, LOC_Os12g33020,
LOC_Os01g19940, LOC_Os05g50560, LOC_Os03g01770, LOC_Os04g32950, LOC_Os12g04790, LOC_Os03g56280, LOC_Os12g31490, LOC_Os04g39080, LOC_Os12g38970, LOC_Os04g41570, LOC_Os12g36830, LOC_Os09g38400, LOC_Os06g08540, LOC_Os03g41612, LOC_Os03g01740, LOC_Os03g03890, LOC_Os09g20650, LOC_Os08g14880, LOC_Os07g41740, LOC_Os05g39310, LOC_Os03g24100, LOC_Os02g49590, LOC_Os04g45490, LOC_Os04g38950, LOC_Os03g29184,
LOC_Os05g43640, LOC_Os06g06340, LOC_Os02g39160, LOC_Os08g40160, LOC_Os12g09590, LOC_Os03g44484, LOC_Os10g40590, LOC_Os03g18560, LOC_Os02g05710, LOC_Os11g02240, LOC_Os05g25640, LOC_Os09g29170, LOC_Os05g43820, LOC_Os08g29170, LOC_Os06g21330, LOC_Os01g02350, LOC_Os03g31570, LOC_Os09g35690, LOC_Os01g65692, LOC_Os04g55700, LOC_Os12g29330, LOC_Os05g01110, LOC_Os01g09640, LOC_Os03g53650, LOC_Os04g45810,
LOC_Os12g42884, LOC_Os04g54564, LOC_Os06g44080, LOC_Os05g33410, LOC_Os03g55560, LOC_Os09g33559, LOC_Os01g16970, LOC_Os10g35380, LOC_Os10g28240, LOC_Os03g53400, LOC_Os05g31970, LOC_Os06g49770, LOC_Os07g03070, LOC_Os06g39880, LOC_Os03g62640, LOC_Os02g45920, LOC_Os05g47830, LOC_Os01g43250, LOC_Os07g32420, LOC_Os08g09940, LOC_Os11g07970, LOC_Os07g44330, LOC_Os04g50990, LOC_Os01g17240, LOC_Os01g15120,
LOC_Os08g43550, LOC_Os03g62620, LOC_Os02g57030, LOC_Os01g66190, LOC_Os06g42720, LOC_Os01g24764, LOC_Os04g59450, LOC_Os06g37620, LOC_Os12g24080, LOC_Os07g48780, LOC_Os08g31410, LOC_Os11g28470, LOC_Os09g31120, LOC_Os03g17700, LOC_Os12g25090, LOC_Os09g09790, LOC_Os07g41310, LOC_Os08g02400, LOC_Os12g33300, LOC_Os08g18079, LOC_Os08g09240, LOC_Os03g01360, LOC_Os06g48060, LOC_Os07g48710, LOC_Os06g14370,
LOC_Os06g05480, LOC_Os08g33680, LOC_Os01g55150, LOC_Os01g62290, LOC_Os02g19510, LOC_Os04g25560, LOC_Os10g38080, LOC_Os02g53350, LOC_Os10g38206, LOC_Os04g40410, LOC_Os02g13850, LOC_Os01g42980, LOC_Os01g58220, LOC_Os02g05030, LOC_Os01g47400, LOC_Os03g48940, LOC_Os03g12470, LOC_Os04g46450, LOC_Os10g31950, LOC_Os10g37240, LOC_Os09g34850, LOC_Os01g69100, LOC_Os03g45420, LOC_Os01g27590, LOC_Os03g20300,
LOC_Os10g16974, LOC_Os02g57660, LOC_Os05g35500, LOC_Os02g39570, LOC_Os09g31031, LOC_Os08g41830, LOC_Os09g16330, LOC_Os02g47800, LOC_Os04g39360, LOC_Os01g08660, LOC_Os09g29930, LOC_Os03g63370, LOC_Os06g30950, LOC_Os04g54300, LOC_Os02g22650, LOC_Os01g42500, LOC_Os05g35260, LOC_Os08g33820, LOC_Os03g05570, LOC_Os01g65890, LOC_Os02g21920, LOC_Os10g28230, LOC_Os05g33050, LOC_Os03g50310, LOC_Os01g59690,
LOC_Os01g13770, LOC_Os03g13170, LOC_Os07g26440, LOC_Os05g41180, LOC_Os06g18000, LOC_Os07g47580, LOC_Os02g11640, LOC_Os07g04240, LOC_Os03g17540, LOC_Os09g17730, LOC_Os11g34460, LOC_Os11g35020, LOC_Os05g27820, LOC_Os05g02010, LOC_Os02g46839, LOC_Os10g41360, LOC_Os02g07930, LOC_Os03g10860, LOC_Os03g38730, LOC_Os10g21590, LOC_Os05g02520, LOC_Os07g22680, LOC_Os01g68710, LOC_Os01g65090, LOC_Os09g29380,
LOC_Os07g12200, LOC_Os09g38850, LOC_Os06g03580, LOC_Os02g15020, LOC_Os12g02250, LOC_Os09g35800, LOC_Os09g20260, LOC_Os06g50350, LOC_Os02g02570, LOC_Os08g09690, LOC_Os07g37220, LOC_Os02g48110, LOC_Os01g06510, LOC_Os12g43630, LOC_Os08g37350, LOC_Os05g35580, LOC_Os08g38300, LOC_Os03g38950, LOC_Os04g45730, LOC_Os04g58750, LOC_Os08g30790, LOC_Os07g14270, LOC_Os10g06720, LOC_Os03g19840, LOC_Os11g13820,
LOC_Os05g28200, LOC_Os03g63700, LOC_Os12g13290, LOC_Os03g07590, LOC_Os06g44210, LOC_Os07g02300, LOC_Os02g11770, LOC_Os10g14011, LOC_Os12g10880, LOC_Os08g25590, LOC_Os03g48390, LOC_Os03g17084, LOC_Os01g45190, LOC_Os03g27260, LOC_Os01g07760, LOC_Os03g59180, LOC_Os02g51610, LOC_Os04g58900, LOC_Os03g57220, LOC_Os03g61590, LOC_Os07g28440, LOC_Os08g43670, LOC_Os02g53420, LOC_Os10g07440, LOC_Os02g12810,
LOC_Os03g12620, LOC_Os06g23430, LOC_Os03g01100, LOC_Os01g54350, LOC_Os10g30750, LOC_Os04g56970, LOC_Os03g05520, LOC_Os03g04470, LOC_Os01g66050, LOC_Os07g07709, LOC_Os10g22520, LOC_Os04g51410, LOC_Os11g14190, LOC_Os07g43800, LOC_Os04g36790, LOC_Os03g25940, LOC_Os02g37290, LOC_Os07g43740, LOC_Os01g58550, LOC_Os01g17150, LOC_Os03g03600, LOC_Os05g30510, LOC_Os06g45660, LOC_Os05g03620, LOC_Os05g04680,
LOC_Os06g09610, LOC_Os04g40190, LOC_Os03g61470, LOC_Os01g62260, LOC_Os05g20304, LOC_Os04g46610, LOC_Os01g72000, LOC_Os07g03170, LOC_Os01g48750, LOC_Os06g39712, LOC_Os08g31250, LOC_Os10g37530, LOC_Os02g19770, LOC_Os03g28080, LOC_Os06g30930, LOC_Os09g25900, LOC_Os12g44180, LOC_Os07g37620, LOC_Os05g40630, LOC_Os03g55540, LOC_Os04g33060, LOC_Os04g16820, LOC_Os02g49680, LOC_Os01g18050, LOC_Os05g38560,
LOC_Os01g70170, LOC_Os07g46590, LOC_Os04g49160, LOC_Os01g51300, LOC_Os11g40070, LOC_Os04g54820, LOC_Os05g07940, LOC_Os12g43600, LOC_Os08g36910, LOC_Os03g52630, LOC_Os01g53079, LOC_Os01g62420, LOC_Os11g03380, LOC_Os05g50370, LOC_Os10g35100, LOC_Os03g19380, LOC_Os06g01670, LOC_Os02g47880, LOC_Os04g37904, LOC_Os08g31090, LOC_Os01g39380, LOC_Os01g62760, LOC_Os03g50270, LOC_Os11g04370, LOC_Os05g50624,
LOC_Os03g50340, LOC_Os10g31850, LOC_Os12g29760, LOC_Os11g13570, LOC_Os02g48770, LOC_Os01g26070, LOC_Os05g01030, LOC_Os10g17280, LOC_Os02g49700, LOC_Os07g34280, LOC_Os10g25570, LOC_Os01g61044, LOC_Os06g16919, LOC_Os02g03710, LOC_Os12g23280, LOC_Os04g33390, LOC_Os11g14010, LOC_Os02g57160, LOC_Os06g42060, LOC_Os05g36280, LOC_Os11g29700, LOC_Os01g42260, LOC_Os08g05940, LOC_Os03g58470, LOC_Os06g01770,
LOC_Os03g46310, LOC_Os05g01020, LOC_Os03g03700, LOC_Os06g22960, LOC_Os02g29530, LOC_Os10g33930, LOC_Os03g08490, LOC_Os10g40550, LOC_Os01g55540, LOC_Os03g63480, LOC_Os03g42110, LOC_Os07g35310, LOC_Os09g08430, LOC_Os03g45720, LOC_Os04g58970, LOC_Os10g37570, LOC_Os06g40720, LOC_Os05g01090, LOC_Os03g18820, LOC_Os07g42640, LOC_Os10g41230, LOC_Os11g37730, LOC_Os07g36490, LOC_Os01g74152, LOC_Os09g32840,
LOC_Os05g47670, LOC_Os08g02850, LOC_Os05g37140, LOC_Os09g19910, LOC_Os10g19919, LOC_Os06g11860, LOC_Os04g51780, LOC_Os12g09620, LOC_Os06g07780, LOC_Os01g16190, LOC_Os12g12880, LOC_Os05g08420, LOC_Os12g08810, LOC_Os01g40290, LOC_Os04g38910, LOC_Os01g22249, LOC_Os04g01520, LOC_Os03g05390, LOC_Os01g58130, LOC_Os01g49290, LOC_Os05g47560, LOC_Os03g09250, LOC_Os08g16810, LOC_Os11g32260, LOC_Os02g34270,
LOC_Os07g25430, LOC_Os10g43050, LOC_Os01g62660, LOC_Os08g06380, LOC_Os08g33710, LOC_Os04g40600, LOC_Os05g32220, LOC_Os02g57040, LOC_Os08g08360, LOC_Os05g44922, LOC_Os10g17489, LOC_Os03g51350, LOC_Os07g32010, LOC_Os03g02070, LOC_Os08g45180, LOC_Os10g39120, LOC_Os03g13050, LOC_Os07g01560, LOC_Os06g46000, LOC_Os06g12220, LOC_Os02g48900, LOC_Os07g06850, LOC_Os11g31060, LOC_Os12g12080, LOC_Os06g46410,
LOC_Os11g09979, LOC_Os08g44320, LOC_Os02g51700, LOC_Os02g50570, LOC_Os12g41930, LOC_Os04g36760, LOC_Os11g32320, LOC_Os01g72600, LOC_Os01g58350, LOC_Os04g38880, LOC_Os06g39520, LOC_Os10g38580, LOC_Os01g39770, LOC_Os06g50000, LOC_Os12g18560, LOC_Os07g09060, LOC_Os06g15620, LOC_Os08g10100, LOC_Os03g42480, LOC_Os08g04340, LOC_Os03g19500, LOC_Os05g05080, LOC_Os03g07530, LOC_Os10g28340, LOC_Os06g24711,
LOC_Os05g42000, LOC_Os10g13810, LOC_Os04g55240, LOC_Os03g06120, LOC_Os06g04280, LOC_Os06g01360, LOC_Os01g01610, LOC_Os02g32060, LOC_Os06g34830, LOC_Os01g59910, LOC_Os01g53980, LOC_Os12g23200, LOC_Os01g13420, LOC_Os07g48160, LOC_Os01g45550, LOC_Os01g73890, LOC_Os01g59920, LOC_Os12g37610, LOC_Os09g28440, LOC_Os01g70820, LOC_Os01g15448, LOC_Os03g12820, LOC_Os06g09560, LOC_Os05g36070, LOC_Os01g66150,
LOC_Os11g34230, LOC_Os03g07800, LOC_Os01g64360, LOC_Os12g36110, LOC_Os09g28160, LOC_Os05g02140, LOC_Os01g19220, LOC_Os06g12580, LOC_Os02g04520, LOC_Os03g16470, LOC_Os02g50240, LOC_Os08g02690, LOC_Os02g37490, LOC_Os02g02920, LOC_Os03g59480, LOC_Os01g12100, LOC_Os04g45020, LOC_Os06g50940, LOC_Os03g49640, LOC_Os05g34070, LOC_Os10g40360, LOC_Os03g54980, LOC_Os03g17690, LOC_Os12g27335, LOC_Os03g54050,
LOC_Os07g01930, LOC_Os01g60600, LOC_Os09g32810, LOC_Os04g57850, LOC_Os05g39080, LOC_Os10g28350, LOC_Os04g51240, LOC_Os02g03580, LOC_Os03g06390, LOC_Os06g11940, LOC_Os03g54040, LOC_Os10g37840, LOC_Os08g35590, LOC_Os05g51130, LOC_Os06g14400, LOC_Os05g47770, LOC_Os08g01880, LOC_Os01g05840, LOC_Os04g49550, LOC_Os08g09610, LOC_Os08g34190, LOC_Os06g50100, LOC_Os08g05510, LOC_Os01g48320, LOC_Os09g35020,
LOC_Os04g36859, LOC_Os06g01850, LOC_Os12g03960, LOC_Os05g32474, LOC_Os05g01140, LOC_Os03g15910, LOC_Os04g47620, LOC_Os10g11022, LOC_Os09g20900, LOC_Os03g55704, LOC_Os03g11230, LOC_Os11g24450, LOC_Os01g67560, LOC_Os01g16550, LOC_Os11g17290, LOC_Os04g53490, LOC_Os07g47201, LOC_Os02g33080, LOC_Os04g20230, LOC_Os06g45890, LOC_Os03g09210, LOC_Os04g50176, LOC_Os10g23310, LOC_Os01g32380, LOC_Os12g02300,
LOC_Os04g51830, LOC_Os03g07990, LOC_Os10g21314, LOC_Os06g48780, LOC_Os03g46440, LOC_Os06g05060, LOC_Os03g18600, LOC_Os02g33550, LOC_Os02g15930, LOC_Os02g41500, LOC_Os12g08830, LOC_Os01g27580, LOC_Os04g33640, LOC_Os03g20440, LOC_Os05g46490, LOC_Os07g43330, LOC_Os06g35560, LOC_Os05g44300, LOC_Os01g72490, LOC_Os03g53200, LOC_Os03g50970, LOC_Os05g44770, LOC_Os10g40030, LOC_Os10g39420, LOC_Os01g72430,
LOC_Os01g67220, LOC_Os11g45890, LOC_Os01g65480, LOC_Os03g15720, LOC_Os04g44300, LOC_Os01g67290, LOC_Os02g09940, LOC_Os05g08830, LOC_Os03g61680, LOC_Os02g32520, LOC_Os01g02290, LOC_Os11g23790, LOC_Os12g07670, LOC_Os02g11830, LOC_Os03g12370, LOC_Os02g06592, LOC_Os08g29520, LOC_Os05g50890, LOC_Os04g43680, LOC_Os02g51710, LOC_Os09g26960, LOC_Os01g64520, LOC_Os03g57890, LOC_Os05g39260, LOC_Os03g60560,
LOC_Os03g54063, LOC_Os01g14510, LOC_Os01g12830, LOC_Os01g04580, LOC_Os04g53370, LOC_Os10g36500, LOC_Os02g07350, LOC_Os03g43770, LOC_Os03g50080, LOC_Os03g19580, LOC_Os03g45344, LOC_Os01g60640, LOC_Os08g25900, LOC_Os07g49330, LOC_Os07g46380, LOC_Os02g02340, LOC_Os01g50910, LOC_Os03g01880, LOC_Os03g08700, LOC_Os01g05630, LOC_Os11g38520, LOC_Os01g51890, LOC_Os02g03110, LOC_Os11g02379, LOC_Os09g36090,
LOC_Os12g38010, LOC_Os03g03790, LOC_Os02g38840, LOC_Os10g40520, LOC_Os11g07040, LOC_Os03g59020, LOC_Os03g28400, LOC_Os04g03164, LOC_Os01g17396, LOC_Os01g46350, LOC_Os02g49770, LOC_Os06g36160, LOC_Os12g08090, LOC_Os01g55549, LOC_Os03g22490, LOC_Os01g60270, LOC_Os06g51320, LOC_Os12g24530, LOC_Os01g55870, LOC_Os03g15920, LOC_Os08g33420, LOC_Os02g24632, LOC_Os02g35640, LOC_Os01g14020, LOC_Os05g32860,
LOC_Os10g37420, LOC_Os03g13950, LOC_Os12g37650, LOC_Os05g13790, LOC_Os02g40680, LOC_Os01g04730, LOC_Os04g37690, LOC_Os08g01660, LOC_Os05g05600, LOC_Os01g70140, LOC_Os03g59210, LOC_Os07g49400, LOC_Os02g57700, LOC_Os12g12170, LOC_Os07g05820, LOC_Os02g56250, LOC_Os02g57170, LOC_Os01g20980, LOC_Os05g33620, LOC_Os05g04360, LOC_Os01g67860, LOC_Os01g07200, LOC_Os05g25650, LOC_Os03g57170, LOC_Os03g08930,
LOC_Os08g19610, LOC_Os09g30486, LOC_Os02g04160, LOC_Os12g09280, LOC_Os04g38790, LOC_Os04g56400, LOC_Os07g09600, LOC_Os04g59494, LOC_Os02g03280, LOC_Os04g46400, LOC_Os07g20410, LOC_Os04g31110, LOC_Os07g23570, LOC_Os03g02762, LOC_Os09g26700, LOC_Os06g12560, LOC_Os01g17190, LOC_Os09g23160, LOC_Os01g05500, LOC_Os02g39360, LOC_Os01g50420, LOC_Os03g27990, LOC_Os10g33210, LOC_Os09g36700, LOC_Os02g52670,
LOC_Os03g21640, LOC_Os01g65650, LOC_Os10g37710, LOC_Os12g38140, LOC_Os08g43200, LOC_Os04g35570, LOC_Os02g58150, LOC_Os12g42430, LOC_Os03g16120, LOC_Os02g38050, LOC_Os06g34450, LOC_Os09g12660, LOC_Os04g35410, LOC_Os07g22494, LOC_Os10g41510, LOC_Os09g36120, LOC_Os09g38560, LOC_Os05g46510, LOC_Os01g19330, LOC_Os02g12560, LOC_Os06g46920, LOC_Os11g41150, LOC_Os05g35650, LOC_Os08g06020, LOC_Os04g31040,
LOC_Os03g49600, LOC_Os05g29170, LOC_Os04g40910, LOC_Os11g34270, LOC_Os07g46930, LOC_Os03g08970, LOC_Os07g41360, LOC_Os03g20010, LOC_Os01g59140, LOC_Os08g01270, LOC_Os08g39960, LOC_Os06g34070, LOC_Os07g46030, LOC_Os03g18070, LOC_Os03g38359, LOC_Os08g29650, LOC_Os12g34108, LOC_Os01g17170, LOC_Os07g39860, LOC_Os08g02030, LOC_Os07g27870, LOC_Os06g12250, LOC_Os08g37444, LOC_Os06g04020, LOC_Os12g05260,
LOC_Os08g33440, LOC_Os07g31190, LOC_Os01g53060, LOC_Os03g49430, LOC_Os08g37760, LOC_Os12g05440, LOC_Os03g45619, LOC_Os03g57200, LOC_Os02g57540, LOC_Os09g20390, LOC_Os08g03400, LOC_Os07g48810, LOC_Os03g58130, LOC_Os07g05400, LOC_Os06g02130, LOC_Os08g23440, LOC_Os04g47410, LOC_Os10g07270, LOC_Os06g46340, LOC_Os05g10620, LOC_Os07g40250, LOC_Os10g40720, LOC_Os07g01150, LOC_Os05g45430, LOC_Os03g55280,
LOC_Os02g06520, LOC_Os05g33270, LOC_Os09g10010, LOC_Os08g28230, LOC_Os03g05470, LOC_Os09g28560, LOC_Os04g39600, LOC_Os05g41990, LOC_Os10g08930, LOC_Os07g08340, LOC_Os02g53040, LOC_Os05g04630, LOC_Os09g34100, LOC_Os03g19680, LOC_Os10g35300, LOC_Os04g41150, LOC_Os02g16040, LOC_Os06g05440, LOC_Os05g51420, LOC_Os03g16400, LOC_Os08g29110, LOC_Os02g09140, LOC_Os01g09510, LOC_Os06g45340, LOC_Os03g19940,
LOC_Os03g16170, LOC_Os07g12730, LOC_Os01g49160, LOC_Os02g27220, LOC_Os06g03720, LOC_Os03g56250, LOC_Os01g59850, LOC_Os05g41460, LOC_Os01g61400, LOC_Os07g14850, LOC_Os03g64050, LOC_Os03g51600, LOC_Os03g45390, LOC_Os04g34100, LOC_Os01g47770, LOC_Os03g18400, LOC_Os02g46830, LOC_Os11g47600, LOC_Os04g32920, LOC_Os01g52240, LOC_Os02g39010, LOC_Os05g35440, LOC_Os03g20700, LOC_Os03g55070, LOC_Os02g13170,
LOC_Os01g38620, LOC_Os04g42920, LOC_Os08g39080, LOC_Os01g56969, LOC_Os07g12890, LOC_Os03g07570, LOC_Os03g10200, LOC_Os03g51140, LOC_Os08g04370, LOC_Os04g56040, LOC_Os08g39870, LOC_Os01g70800, LOC_Os03g59070, LOC_Os11g11490, LOC_Os08g28860, LOC_Os07g49480, LOC_Os05g13580, LOC_Os01g19840, LOC_Os04g20220, LOC_Os10g09684, LOC_Os02g54010, LOC_Os08g01740, LOC_Os09g32964, LOC_Os11g34860, LOC_Os07g15959,
LOC_Os02g48630, LOC_Os03g11520, LOC_Os06g35770, LOC_Os07g18930, LOC_Os03g62750, LOC_Os02g07980, LOC_Os04g36670, LOC_Os08g06885, LOC_Os03g04870, LOC_Os10g19970, LOC_Os01g55799, LOC_Os05g12481, LOC_Os09g12570, LOC_Os01g01710, LOC_Os05g01970, LOC_Os01g56680, LOC_Os06g51220, LOC_Os02g54150, LOC_Os01g14220, LOC_Os03g56190, LOC_Os03g60390, LOC_Os02g42310, LOC_Os01g54400, LOC_Os01g58580, LOC_Os03g14000,
LOC_Os04g43070, LOC_Os11g42989, LOC_Os04g40990, LOC_Os02g47140, LOC_Os06g43700, LOC_Os05g07070, LOC_Os08g06280, LOC_Os01g22010, LOC_Os06g46450, LOC_Os11g06740, LOC_Os06g42000, LOC_Os06g14420, LOC_Os07g43770, LOC_Os02g14480, LOC_Os09g15284, LOC_Os06g50050, LOC_Os02g54470, LOC_Os03g45280, LOC_Os02g50540, LOC_Os02g52170, LOC_Os03g40180, LOC_Os05g12490, LOC_Os11g01740, LOC_Os02g52850, LOC_Os04g38600,
LOC_Os01g16450, LOC_Os09g11240, LOC_Os02g42520, LOC_Os03g26910, LOC_Os03g02730, LOC_Os07g31460, LOC_Os03g58980, LOC_Os02g52900, LOC_Os01g25320, LOC_Os08g43180, LOC_Os02g05360, LOC_Os02g52280, LOC_Os04g02510, LOC_Os09g04800, LOC_Os01g33020, LOC_Os01g69920, LOC_Os03g03290, LOC_Os07g05580, LOC_Os01g15350, LOC_Os02g34884, LOC_Os02g54650, LOC_Os04g42870, LOC_Os05g46240, LOC_Os09g26800, LOC_Os05g06290,
LOC_Os09g36790, LOC_Os06g17440, LOC_Os06g50900, LOC_Os09g23150, LOC_Os04g02050, LOC_Os06g14490, LOC_Os11g29240, LOC_Os04g54220, LOC_Os05g01290, LOC_Os02g42570, LOC_Os04g55640, LOC_Os01g22900, LOC_Os06g46435, LOC_Os09g32360, LOC_Os12g38430, LOC_Os02g03700, LOC_Os07g44660, LOC_Os12g05420, LOC_Os09g35780, LOC_Os12g32760, LOC_Os08g02050, LOC_Os01g56690, LOC_Os12g08280, LOC_Os01g32460, LOC_Os03g14180
